Organism: Homo sapiens
Source: RegNetwork

Targets (53):
- AR (androgen receptor)
- BARD1 (BRCA1 associated RING domain 1)
- CALCOCO2 (calcium binding and coiled-coil domain 2)
- CDKN2B (cyclin dependent kinase inhibitor 2B)
- CHD3 (chromodomain helicase DNA binding protein 3)
- CLK1 (CDC like kinase 1)
- COIL (coilin)
- GADD45G (growth arrest and DNA damage inducible gamma)
- HDAC1 (histone deacetylase 1)
- HTT (huntingtin)
- IMMT (inner membrane mitochondrial protein)
- IMPDH2 (inosine monophosphate dehydrogenase 2)
- IRF3 (interferon regulatory factor 3)
- IRF7 (interferon regulatory factor 7)
- KPNB1 (karyopherin subunit beta 1)
- LEF1 (lymphoid enhancer binding factor 1)
- MAGEH1 (MAGE family member H1)
- MAP1LC3A (microtubule associated protein 1 light chain 3 alpha)
- MAX (MYC associated transcriptional regulator X)
- MUC1 (mucin 1, cell surface associated)
- MYC (MYC proto-oncogene, bHLH transcription factor)
- NEFL (neurofilament light chain)
- NR4A2 (nuclear receptor subfamily 4 group A member 2)
- PIAS1 (protein inhibitor of activated STAT 1)
- PRPF40A (pre-mRNA processing factor 40A)
- PTN (pleiotrophin)
- RIF1 (replication timing regulatory factor 1)
- SERBP1 (SERPINE1 mRNA binding protein 1)
- SETDB1 (SET domain bifurcated histone lysine methyltransferase 1)
- SKIL (SKI like proto-oncogene)
- SMAD1 (SMAD family member 1)
- SMAD2 (SMAD family member 2)
- SMAD3 (SMAD family member 3)
- SMAD4 (SMAD family member 4)
- SMAD7 (SMAD family member 7)
- SNIP1 (Smad nuclear interacting protein 1)
- STAT1 (signal transducer and activator of transcription 1)
- STAT2 (signal transducer and activator of transcription 2)
- STAT3 (signal transducer and activator of transcription 3)
- STAT4 (signal transducer and activator of transcription 4)
- STAT5A (signal transducer and activator of transcription 5A)
- STAT5B (signal transducer and activator of transcription 5B)
- STAT6 (signal transducer and activator of transcription 6)
- SUMO2 (small ubiquitin like modifier 2)
- SUMO3 (small ubiquitin like modifier 3)
- TADA3 (transcriptional adaptor 3)
- TCERG1 (transcription elongation regulator 1)
- TICAM1 (TIR domain containing adaptor molecule 1)
- TP53 (tumor protein p53)
- UBE2K (ubiquitin conjugating enzyme E2 K)
- VDR (vitamin D receptor)
- VIM (vimentin)
- ZHX1 (zinc fingers and homeoboxes 1)

Regulator: PIAS4 (protein inhibitor of activated STAT 4)
